Organism: Homo sapiens
Source: CellMarker 2.0
Tissue: Stomach
Condition: Gastric Adenocarcinoma

Marker genes (2):
- MUC5AC (mucin 5AC, oligomeric mucus/gel-forming): experiment (PMID 34642171)
- TFF1 (trefoil factor 1): experiment (PMID 34642171)

Cell type: Mucous pit cell, Stomach, Gastric Adenocarcinoma
Papers: Single-Cell Atlas of Lineage States, Tumor Microenvironment, and Subtype-Specific Expression Programs in Gastric Cancer. Cancer discovery 2021 (PMID 34642171)
